Organism: Saccharomyces cerevisiae S288C
Source: Gene Ontology annotations
Aspect: molecular function
Evidence codes: IBA biological aspect of ancestor; IDA direct assay; IEA electronic annotation; IGI genetic interaction; IPI physical interaction

Genes annotated directly (7):
- CRM1 (exportin CRM1): enables, IDA PMID:31189105
- MEX67 (Mex67p): enables, IDA PMID:31189105
- MUD1 (Mud1p): enables, IGI with SNR19 PMID:8449403; IPI with SNR19 (has input SNR19) PMID:8849781; IBA
- PRP8 (U4/U6-U5 snRNP complex subunit PRP8): enables, IDA PMID:23393194
- SNP1 (U1 snRNP complex subunit SNP1): enables, IPI with SNR19 (has input SNR19) PMID:1387202; IBA
- SPT5 (transcription elongation factor SPT5): enables, IDA PMID:31289129
- YHC1 (Yhc1p): enables, IEA

GO term: U1 snRNA binding
Binding to a U1 small nuclear RNA (U1 snRNA).
Identifier: GO:0030619
Parent terms: is a snRNA binding
